Organism: Nakaseomyces glabratus CBS 138
Source: Gene Ontology annotations
Aspect: cellular component
Evidence codes: IEA electronic annotation

Genes annotated directly (1):
- CAGL0G04895g: located in, IEA

Further genes annotated to more specific terms (2):
CAGL0B02035g, CAGL0L08338g

GO term: actin filament bundle
An assembly of actin filaments that are on the same axis but may be oriented with the same or opposite polarities and may be packed with different levels of tightness.
Identifier: GO:0032432
Parent terms: is a cellular anatomical structure; part of actin cytoskeleton
Child terms with annotated genes: parallel actin filament bundle (2)
